microRNA: hsa-let-7f-5p (part 3 of 4)
Species: Homo sapiens
Database: DIANA-TarBase v9

Targets supported by HITS-CLIP, PAR-CLIP, continued:
FNDC3A, FNDC3B, FNIP2, FNTB, FOS, FOXA1, FOXJ2, FOXM1, FOXN2, FOXN3, FOXO3, FOXP1, FOXP2, FOXP4, FRAS1, FRMD6, FRS2, FRY, FSTL5, FUBP3, FUT8, FXR2, FYCO1, FYN, FZD1,
FZD10, FZD3, FZD5, FZD6, FZR1, G2E3, G3BP1, G3BP2, G6PD, GAA, GAB1, GAB2, GABRB3, GAL3ST1, GALNT18, GAMT, GANAB, GAPVD1, GAREM1, GART, GAS7, GATAD2A, GATAD2B, GBA2, GBF1,
GCC2, GCN1, GCNT4, GDAP2, GDF11, GDI1, GFM1, GFOD1, GFUS, GHITM, GID4, GID8, GINS1, GIPC1, GIT1, GJB2, GJB3, GJC1, GLCCI1, GLE1, GLI2, GLMN, GLOD4, GLUL, GMEB2,
GMPR2, GNA13, GNAQ, GNB1, GNG12, GNPAT, GNPNAT1, GOLGA3, GOLGA4, GOLGA8A, GOLGB1, GOLPH3, GON4L, GOSR1, GOSR2, GOT2, GPAT4, GPATCH2, GPATCH2L, GPATCH3, GPCPD1, GPD1L, GPHN, GPN2, GPR150,
GPR156, GPR157, GPR17, GPR180, GPR83, GPRIN3, GPSM2, GPX7, GRAMD1A, GRAMD1B, GRB10, GREB1L, GREM1, GRHPR, GRIA4, GRIK3, GRIN2B, GRIN2D, GRK3, GRK4, GRK6, GRN, GSDME, GSN, GSTO2,
GTF2A2, GTF2E1, GTF2F1, GTF2H1, GTF3C1, GTF3C2, GUCY1A1, GYG1, GYS1, H1-5, H2AX, H2BC26, H3-5, H3C1, H4C4, HACD2, HADHA, HADHB, HAPSTR1, HBP1, HCFC1, HCFC2, HCN2, HCN3, HDAC6,
HDAC7, HDAC9, HDLBP, HEATR1, HEATR5A, HELLS, HERC1, HERC2, HERPUD2, HFE, HGSNAT, HIPK1, HIPK3, HIVEP1, HIVEP2, HJURP, HLA-DPA1, HLA-E, HLTF, HMBOX1, HMG20A, HMGA1, HMGB3, HMGCS1, HMGXB4,
HNRNPC, HNRNPD, HNRNPH2, HNRNPM, HNRNPUL1, HOOK1, HOXA3, HOXB4, HOXB6, HOXB9, HOXC10, HR, HROB, HSF2, HSP90B1, HSPA12A, HSPA14, HSPA2, HSPB7, HTATIP2, HTR7, HUS1, HUWE1, HYAL2, HYCC2,
HYOU1, IARS1, IARS2, IBA57, IBTK, ICAM1, ICAM5, IDH1, IDI1, IER2, IER3, IER5, IFI44L, IFRD1, IFT22, IFT57, IFT80, IGDCC3, IGDCC4, IGF2, IGF2BP2, IGF2BP3, IGSF3, IGSF9, IKZF2,
IL6R, ILF2, ILF3, ILK, INIP, INO80, INO80D, INPP5E, INSR, INTS1, INTS15, IP6K1, IP6K2, IPCEF1, IQCB1, IQGAP3, IQSEC2, IRAK4, IRF2, IRF2BP1, IRF2BP2, IRF3, IRF9, ISL1, ISOC1,
IST1, ISYNA1, ITGA5, ITGAV, ITGB8, ITM2B, ITM2C, ITPR1, ITPR2, ITPRIP, ITPRIPL2, ITSN2, JADE1, JADE2, JAK1, JAK2, JOSD1, JPH4, JUN, JUP, KALRN, KANK2, KANSL1, KANSL2, KANSL3,
KARS1, KAT6A, KAT6B, KATNAL1, KBTBD2, KBTBD7, KCNAB2, KCNH3, KCNK1, KCNMA1, KCNN4, KCTD13, KCTD17, KCTD20, KCTD21, KCTD3, KCTD7, KDM2B, KDM4A, KDM4B, KDM5A, KDM6B, KDM7A, KDR, KDSR,
KGD4, KIAA0319L, KIAA1191, KIAA1958, KIF15, KIF1A, KIF1B, KIF1C, KIF22, KIF23, KIF2A, KIF3B, KIF3C, KIF5A, KL, KLF12, KLF3, KLF4, KLF5, KLF8, KLHDC3, KLHDC8B, KLHL11, KLHL18, KLHL20,
KLHL24, KLHL29, KLHL3, KLHL36, KLHL5, KLHL9, KLK10, KMT5B, KMT5C, KNTC1, KPNA1, KREMEN1, KRR1, KRT7, KSR2, KTN1, KXD1, L3MBTL2, LACTB, LAD1, LAMA5, LAMB1, LAMB2, LAMB3, LAMC2,
LAMC3, LAMP1, LAPTM4A, LARGE1, LARGE2, LARP1, LARP4B, LARS1, LASP1, LATS1, LATS2, LBR, LCA5L, LCLAT1, LCOR, LCP1, LDB1, LDLRAP1, LEMD3, LENG8, LETM1, LGALS3, LGR4, LIFR, LIG1,
LIMA1, LIMK1, LIMK2, LIN52, LIX1L, LLPH, LMLN, LMNA, LMO4, LMTK3, LMX1B, LNPK, LOC112694756, LONP2, LOXL1, LOXL2, LPAR1, LPAR2, LPCAT1, LPIN1, LPP, LRATD2, LRCH3, LRFN3, LRFN4,
LRIF1, LRIG1, LRP10, LRP5, LRPAP1, LRRC20, LRRC23, LRRC41, LRRC42, LRRC8A, LRRC8D, LRRC8E, LRRFIP2, LSM11, LSM14A, LSR, LSS, LTA4H, LTBP2, LTBP3, LTBP4, LTV1, LY6G5B, LYPD3, LYSMD1,
LYST, LZIC, LZTS2, MACIR, MAF1, MAGEA1, MAGED2, MAK16, MALSU1, MAML1, MAML2, MAMLD1, MAN1A1, MAN2A2, MAN2B1, MAN2B2, MANBA, MANEA, MANEAL, MAP1B, MAP2, MAP2K4, MAP2K7, MAP3K13, MAP3K14,
MAP3K2, MAP3K3, MAP3K4, MAP3K5, MAP4, MAPK6, MAPK8, MAPKBP1, MAPRE1, MAPRE3, MAPT, MARCHF5, MARCHF7, MARCHF9, MARF1, MARK2, MARK3, MARK4, MARS2, MARVELD2, MAST3, MAVS, MBD1, MBD3, MBD5,
MBD6, MBNL1, MBNL2, MBNL3, MBOAT7, MBTPS2, MCC, MCFD2, MCL1, MCM10, MCM3, MCM4, MCM5, MCMBP, MDC1, MDFIC, MDM4, MED12, MED15, MED16, MED18, MED19, MED23, MED29, MEF2A,
MEF2C, MEF2D, MEGF8, MELTF, MEN1, MEPCE, MEST, MET, METAP1, METAP2, MFF, MFN2, MFSD11, MFSD6, MGA, MGAT1, MGAT2, MGAT4A, MICAL1, MICAL3, MICB, MID1IP1, MIDEAS, MIEF1, MIEN1,
MIMS1, MIOS, MIS18BP1, MITF, MKLN1, MKRN1, MLEC, MLH1, MLLT1, MLLT6, MMACHC, MMADHC, MMGT1, MMP14, MOAP1, MOB3B, MOB4, MOGS, MON1B, MORC2, MORF4L2, MOSPD1, MOSPD3, MPDU1, MPP2,
MPRIP, MRI1, MROH1, MRPL23, MRPL27, MRPL30, MRPL35, MRPL38, MRPL41, MRPL51, MRPS18B, MRTFA, MRTFB, MSANTD2, MSANTD4, MSANTD7, MSH6, MSL1, MTA2, MTAP, MTBP, MTCH1, MTF1, MTF2, MTHFD2,
MTHFS, MTMR11, MTMR12, MTMR3, MTMR4, MTOR, MTPN, MTR, MTREX, MTSS2, MTUS1, MTX3, MUC1, MUC5AC, MVB12B, MVD, MVK, MXD1, MXI1, MYADM, MYCN, MYD88, MYDGF, MYG1, MYH10,
MYH14, MYO10, MYO19, MYO1B, MYO1C, MYO9A, MYO9B, MYSM1, N4BP2L2, NAA15, NAA38, NAB1, NACC1, NACC2, NAE1, NAF1, NAP1L3, NAPB, NAT10, NAT14, NAXD, NBAS, NBN, NBR1, NCAPD3,
NCAPG, NCAPH2, NCBP3, NCK2, NCKAP5L, NCKIPSD, NCLN, NCOA1, NCOA6, NCOR1, NCOR2, NDRG3, NDUFA3, NDUFA9, NDUFS8, NDUFV2, NECTIN1, NECTIN2, NEDD1, NEDD4, NEDD4L, NEK4, NEK7, NEK9, NELFE,
NEO1, NES, NF2, NFATC2, NFIA, NFIB, NFIX, NFKBIB, NFX1, NFYB, NGF, NGFR, NHS, NHSL1, NIF3L1, NIN, NIPA1, NIPAL3, NIPBL, NIPSNAP1, NKAP, NKAPD1, NKTR, NLGN1, NLK,
NLN, NLRC5, NLRP2, NNMT, NNT, NOC2L, NOL11, NOL6, NOL8, NOL9, NOM1, NOP14, NOP2, NOP56, NOTCH1, NOTCH3, NPAS2, NPAT, NPC1, NPEPL1, NPTN, NR2C2, NR3C1, NR4A1, NR4A2,
NRARP, NRBP2, NRDE2, NRIP1, NRM, NRP2, NRXN1, NSD1, NSD2, NSD3, NSF, NSFL1C, NT5C2, NTN1, NUB1, NUBP1, NUCB1, NUCB2, NUDCD3, NUDT16L1, NUDT21, NUDT3, NUDT5, NUMA1, NUMB,
NUP155, NUP160, NUP54, NUP62CL, NUP93, NUP98, NUPR1, NUSAP1, NUTF2, NXF1, NYNRIN, OAZ1, ODR4, OGA, OGDH, OLA1, OLFM1, OLR1, ONECUT3, OPA1, OPLAH, OPTN, ORAI2, ORC1, ORC2,
ORC3, ORC4, ORC5, ORC6, ORMDL2, OS9, OSBP2, OSBPL8, OSER1, OSTM1, OTUB1, OTUB2, OTUD7B, OTULIN, OVOL1, P2RX4, P2RX5, P2RY2, P3H4, P4HB, PA2G4, PABIR1, PAFAH2, PAK1, PAK2,
PALLD, PALM3, PALS1, PAM, PAN2, PAQR7, PAQR8, PARN, PARP6, PARP8, PARP9, PARPBP, PARS2, PARVB, PAWR, PBX1, PCBP2, PCDH1, PCDH18, PCDHA4, PCDHGC3, PCGF1, PCGF2, PCGF3, PCGF5,
PCIF1, PCM1, PCSK7, PCYOX1, PCYT1A, PDCD4, PDE3A, PDE3B, PDE4B, PDE5A, PDE6D, PDE7A, PDHX, PDIA4, PDIA6, PDK2, PDK4, PDLIM1, PDPR, PDRG1, PDSS1, PEA15, PEDS1, PELI1, PER2,
PERP, PET100, PEX1, PEX13, PEX26, PEX5, PFKFB2, PFKFB4, PFKL, PFKM, PGAP2, PGAP4, PGK1, PGLS, PGM2L1, PHACTR4, PHF10, PHF14, PHF19, PHF20, PHF20L1, PHF21A, PHF6, PHF8, PHLDB1,
PHLDB2, PHLPP1, PHLPP2, PHRF1, PHYKPL, PI4KA, PI4KB, PIAS2, PIAS3, PIAS4, PICK1, PIEZO1, PIGA, PIGBOS1, PIGM, PIGN, PIGO, PIGS, PIK3C2B, PIK3CA, PIK3IP1, PIKFYVE, PIM3, PIN1, PIP4K2A,
PIP4K2C, PIP5K1C, PITPNB, PITPNC1, PITPNM2, PITRM1, PITX1, PJA2, PKD1, PKDCC, PKMYT1, PKN2, PKP4, PLA2G4A, PLAGL1, PLAGL2, PLBD2, PLCB1, PLCB2, PLCG1, PLCXD1, PLD3, PLEKHA1, PLEKHA2, PLEKHA8,
PLEKHF2, PLEKHG5, PLEKHG6, PLEKHM1, PLEKHM2, PLEKHO1, PLOD1, PLOD2, PLOD3, PLS1, PLSCR4, PLXNA1, PLXNB2, PNISR, PNPLA6, PNRC1, POC1B-GALNT4, PODXL, POLA2, POLD2, POLG, POLH, POLQ, POLR1A, POLR2C,
POM121, POM121C, POMGNT1, POMGNT2, POMT1, POP5, POP7, POSTN, POU3F2, PPARD, PPARGC1B, PPIL2, PPM1D, PPM1K, PPP1CB, PPP1R11, PPP1R18, PPP1R21, PPP1R9B, PPP2R1A, PPP2R2C, PPP6C, PPT2, PRAG1, PRC1,
PRDM16, PRDM2, PRDX1, PREPL, PRKAA1, PRKAB2, PRKCI, PRKCSH, PRKCZ, PRKD2, PRMT1, PRMT2IP, PRMT6, PRNP, PRP4K, PRPF3, PRPF31, PRPSAP1, PRR11, PRR12, PRR14L, PRR5-ARHGAP8, PRRC1, PRRC2C, PRRG4,
PRSS8, PRUNE1, PSD3, PSEN1, PSEN2, PSENEN, PSKH1, PSMB7, PSMC2, PSMD12, PSMD3, PSMD6, PSMD7, PSME3, PSRC1, PTBP2, PTCD3, PTGR2, PTGS2, PTHLH, PTK2, PTP4A2, PTPN13, PTPN14, PTPN21,
PTPN3, PTPN4, PTPRF, PTPRK, PTPRU, PTTG1IP, PUM1, PUM2, PURB, PVR, PXK, PXMP4, QSOX1, QSOX2, R3HDM1, R3HDM2, R3HDM4, RAB11B, RAB11FIP4, RAB12, RAB22A, RAB29, RAB2B, RAB30, RAB31,
RAB39A, RAB3B, RAB3GAP1, RAB3IP, RAB5B, RAB5IF, RABGAP1L, RABGEF1, RABL3, RABL6, RACGAP1, RAD21, RAD54B, RAD54L2, RAE1, RAF1, RAI1, RALBP1, RALGAPA1, RALGAPB, RALGDS, RALGPS2, RALY, RANBP10, RANBP3,
RANBP6, RAP1GDS1, RAPGEF1, RAPGEF5, RARA, RARG, RASGRF2, RASGRP1, RASSF2, RASSF3, RASSF8, RAVER1, RB1CC1, RBAK, RBBP4, RBBP5, RBM10, RBM12, RBM15B, RBM19, RBM22, RBM23, RBM24, RBM26, RBM27,
RBM28, RBM33, RBM38, RBM4, RBM47, RBM48, RBM4B, RBM8A, RBMXL1, RBPJ, RC3H1, RC3H2, RCAN1, RCC1, RCN2, RCOR2, RDX, RECQL4, REEP3, REEP4, REPS1, RET, RETREG2, RETREG3, REXO1,
RFC1, RFC5, RFFL, RFT1, RFTN1, RFWD3, RFX5, RGL1, RGS17, RGS2, RGS3, RHOA, RHOBTB1, RHOBTB2, RHOC, RHOG, RHOT2, RIF1, RILPL2, RIMKLA, RIMS2, RIOX1, RIPK2, RMDN1, RMDN3,
RNASEH2A, RND1, RNF10, RNF103, RNF114, RNF121, RNF123, RNF126, RNF13, RNF144B, RNF149, RNF167, RNF168, RNF19A, RNF19B, RNF214, RNF220, RNF31, RNF34, RNF4, RNF40, RNF41, RNF44, RNPEP, RNPEPL1,
RO60, ROGDI, ROS1, RPAP1, RPAP2, RPL11, RPL35A, RPL4, RPN1, RPP14, RPP25L, RPRD1A, RPS14, RPS15A, RPS19, RPS19BP1, RPS20, RPS5, RPS6KA2, RPS6KA4, RPS6KC1, RPTOR, RPUSD3, RRAGD, RRBP1,
RREB1, RRP12, RRP15, RRP36, RSL1D1, RSPH3, RSRC2, RSRP1, RTCB, RTF2, RTN4RL2, RTTN, RUBCN, RUFY2, RUSF1, RXRB, S100A16, S100A2, SACK1F, SACK1H, SACS, SAE1, SAFB, SALL3, SALL4,
SAMD4A, SAMD4B, SAMD9, SAMM50, SAMTOR, SAP130, SAP30BP, SAR1A, SARAF, SARS1, SBNO1, SBNO2, SC5D, SCAF1, SCAF11, SCAF8, SCAI, SCAMP5, SCAP, SCARA3, SCARB2, SCMH1, SCML1, SCML2, SCNM1,
SCNN1A, SCRIB, SCRN1, SCYL1, SCYL2, SDAD1, SDC3, SDCBP, SDF4, SEC14L1, SEC16A, SEC23B, SEC24B, SEC31A, SEC61A2, SEC63, SELENOF, SELENOK, SELENON, SEMA4D, SEMA4G, SEMA6A, SEMA6B, SEMA6C, SENP3,
SENP5, SEPSECS, SEPTIN2, SERAC1, SERINC5, SERP1, SERPINB6, SERPINH1, SERTAD1, SESN3, SESTD1, SETBP1, SETD1A, SF3A1, SF3A2, SF3B4, SFN, SFT2D2, SFT2D3, SFXN1, SGK3, SGMS1, SGO1, SGO2, SGPP1,
SGSM3, SGTA, SGTB, SH2B3, SH3BP2, SH3BP4, SH3GLB2, SH3PXD2A, SH3RF1, SH3TC1, SHANK2, SHANK3, SHC1, SHISA5, SHLD3, SHOC2, SHPK, SIK2, SIK3, SIM2, SIMC1, SIN3A, SINHCAF, SIPA1L1, SIPA1L3,
SIRPA, SIRT5, SKIC2, SKIDA1, SLC11A2, SLC12A7, SLC15A4, SLC16A10, SLC16A6, SLC16A7, SLC16A9, SLC19A1, SLC22A3, SLC23A2, SLC25A22, SLC25A23, SLC25A25, SLC25A32, SLC25A38, SLC25A4, SLC25A42, SLC25A44, SLC25A6, SLC26A2, SLC26A6,
SLC27A3, SLC27A4, SLC29A2, SLC2A1, SLC2A3, SLC30A1, SLC30A6, SLC31A1, SLC31A2, SLC35A2, SLC35C1, SLC35E1, SLC35E2B, SLC35H1, SLC38A1, SLC38A5, SLC38A7, SLC39A1, SLC39A10, SLC39A13, SLC39A14, SLC39A3, SLC39A6, SLC39A9, SLC3A2,
SLC43A2, SLC43A3, SLC45A4, SLC4A1AP, SLC4A2, SLC50A1, SLC52A3, SLC5A3, SLC5A6, SLC66A1, SLC66A2, SLC6A17, SLC6A8, SLC71A1, SLC7A1, SLC7A6, SLC9A1, SLC9A6, SLCO4A1, SLITRK1, SLITRK5, SLU7, SLX1B, SLX4IP, SMAD4,
SMAD5, SMAGP, SMAP1, SMAP2, SMARCA2, SMARCA4, SMARCA5, SMC4, SMCO4, SMG7, SMG9, SMIM13, SMIM14, SMIM48, SMNDC1, SMPD1, SMURF2, SNAI2, SNAPC1, SND1, SNF8, SNN, SNRNP200, SNRPD2, SNX13,
SNX15, SNX25, SNX4, SNX5, SOCS1, SOCS5, SOCS6, SORBS1, SORBS2, SORL1, SORT1, SOS1, SOX11, SOX13, SOX5, SOX9, SP2, SP3, SPAG1, SPAG5, SPAG7, SPAG9, SPART, SPAST, SPATA13,
SPATA2, SPATA20, SPCS3, SPDEF, SPG11, SPG21, SPHK2, SPIN1, SPINDOC, SPOCK2, SPOPL, SPPL3, SPR, SPRING1, SPRY2, SPRY4, SPRYD3, SPRYD7, SPTAN1, SPTBN1, SPTSSB, SRD5A1, SREBF2, SRF, SRGAP2,
SRGN, SRM, SRPK2, SRRD, SRRM1, SRRT, SRSF10, SRSF11, SRSF2, SRSF7, SRSF9, SSR2, ST14, STARD10, STARD3, STARD4, STAT3, STAT6, STAU1, STBD1, STC2, STEAP2, STEAP3, STEAP4, STIM1,
STK16, STK25, STK3, STK38, STK4, STK40, STMN1, STON2, STRIP2, STRN4, STS, STT3A, STX17, STX1A, STX3, STX5, STX6, STXBP4, STXBP5, STYXL1, SUCLG2, SUCO, SUDS3, SUFU, SUGP2,
SULF2, SUMF2, SUOX, SUPT16H, SUPT20H, SUPT4H1, SUPT5H, SUPT6H, SUSD2, SUV39H2, SYAP1, SYMPK, SYNCRIP, SYNE1, SYNGAP1, SYNJ2BP, SYNPO, SYNRG, SYT4, SZT2, TAB3, TACC1, TACC2, TACC3, TAF1B,
TAF2, TAF4B, TAF5L, TAF9B, TANC1, TANC2, TAOK1, TAOK3, TARBP2, TASP1, TATDN2, TATDN3, TAX1BP1, TBC1D13, TBC1D14, TBC1D16, TBC1D22B, TBC1D23, TBC1D25, TBCC, TBCCD1, TBCD, TBCK, TBL1XR1, TBPL1,
TBR1, TBX3, TCEAL8, TCERG1, TCF3, TCF4, TCF7L2, TCIRG1, TCOF1, TDP1, TEAD1, TEAD2, TEAD3, TEAD4, TECPR2, TENM2, TENM3, TENT2, TEP1, TEPSIN, TERF2IP, TESK1, TET1, TET2, TEX10,
TEX2, TFAP2A, TFAP2C, TFCP2, TFE3, TFG, TFIP11, TFPI, TFRC, TGFBI, TGFBR3, TGFBRAP1, TGIF1, THAP4, THBS3, THG1L, THSD4, TIGAR, TIMM10B, TIMM22, TIMM50, TIMP1, TIPE1, TIRAP, TJAP1,
TJP3, TLCD1, TLCD3A, TLCD4, TLE4, TLK1, TLK2, TLN1, TLN2, TM7SF2, TMBIM1, TMCC1, TMED10, TMED4, TMED7-TICAM2, TMED8, TMEFF1, TMEM101, TMEM106A, TMEM109, TMEM11, TMEM127, TMEM131, TMEM131L, TMEM132A,
TMEM143, TMEM145, TMEM147, TMEM151A, TMEM154, TMEM164, TMEM168, TMEM184B, TMEM192, TMEM203, TMEM248, TMEM25, TMEM259, TMEM267, TMEM33, TMEM39A, TMEM43, TMEM50B, TMEM60, TMEM63A, TMEM63B, TMEM64, TMEM68, TMOD3, TMPO,
TMSB10, TMTC1, TMTC3, TMTC4, TMX1, TMX3, TNFAIP1, TNFAIP3, TNFAIP8, TNFRSF11A, TNFRSF1A, TNKS, TNRC18, TNRC6B, TNS1, TOB2, TOMM20, TOMM40L, TOPBP1, TOR1AIP2, TOX2, TP53I3, TP53INP1, TPBG, TPCN1,
TPST2, TRA2B, TRABD, TRAF7, TRAFD1, TRAK1, TRAK2, TRANK1, TRAPPC10, TRAPPC12, TRAPPC9, TRIM2, TRIM24, TRIM25, TRIM26, TRIM27, TRIM28, TRIM32, TRIM36, TRIM41, TRIM56, TRIM71, TRIM9, TRIO, TRIP11,
TRIP12, TRIQK, TRMT10A, TRMT10C, TRMT6, TRNP1, TRUB2, TSC1, TSC22D3, TSKU, TSLIG3A, TSPAN14, TSPYL1, TSPYL5, TST, TTBK2, TTC28, TTC3, TTC9, TTI1, TTK, TTLL4, TTLL5, TUB, TUBA4A,
TUBB, TUBB4A, TUBG1, TUBGCP2, TULP4, TUT4, TWNK, TWSG1, TXNDC15, TXNDC5, TXNL1, TYK2, U2AF1, U2AF2, U2SURP, UBA1, UBA2, UBA52, UBAP1, UBE2D3, UBE2G1, UBE2G2, UBE2J1, UBE2L6, UBE2M,
UBE2R2, UBE3A, UBE3B, UBE4A, UBFD1, UBLCP1, UBN1, UBOX5, UBQLN1, UBQLN2, UBQLN4, UBR3, UBR7, UBXN7, UBXN8, UCHL5, UFSP2, UGP2, UHRF1, UHRF2, UNC13B, UPF2, UQCR10, UQCRC2, URB1,
URB2, USB1, USF3, USP1, USP12, USP13, USP21, USP30, USP33, USP34, USP37, USP38, USP4, USP44, USP53, USP54, USP9X, UTP11, UTP14A, VANGL2, VARS1, VARS2, VASH2, VAV2, VDAC2,
VEPH1, VIPAS39, VIRMA, VMA12, VMP1, VPS11, VPS13A, VPS13B, VPS13C, VPS13D, VPS18, VPS29, VPS4A, VPS50, VPS53, VPS54, VPS72, VWA1, WAC, WAPL, WASF1, WASF2, WASHC4, WASHC5, WBP1,
WDCP, WDFY2, WDFY3, WDR1, WDR24, WDR31, WDR33, WDR35, WDR36, WDR43, WDR47, WDR81, WDR83OS, WDTC1, WFS1, WIPF2, WNT5A, WNT9A, WRAP53, WWC2, WWP1, WWP2, XBP1, XIAP, XK,
XPNPEP1, XPNPEP3, XPO1, XPO7, XPOT, XRCC5, XYLB, YAF2, YBX2, YES1, YIPF6, YPEL5, YTHDF3, YWHAB, YWHAZ, YY1, ZBED4, ZBED8L, ZBTB10, ZBTB11, ZBTB2, ZBTB20, ZBTB21, ZBTB26, ZBTB33,
ZBTB34, ZBTB4, ZBTB41, ZBTB44, ZBTB5, ZBTB6, ZBTB7A, ZBTB7B, ZC3H12C, ZC3H13, ZC3H3, ZC3H7B, ZC3H8, ZCCHC2, ZCCHC24, ZCCHC7, ZCCHC9, ZDHHC18, ZDHHC20, ZDHHC21, ZDHHC23, ZDHHC3, ZDHHC4, ZDHHC9, ZEB2,
ZER1, ZFAND5, ZFHX2, ZFHX3, ZFHX4, ZFP3, ZFP36L2, ZFP37, ZFX, ZFYVE21, ZFYVE26, ZHX2, ZHX3, ZIC5, ZKSCAN1, ZKSCAN8, ZMAT2, ZMAT5, ZMIZ1, ZMPSTE24, ZMYM1, ZMYM2, ZMYM3, ZMYM4, ZMYM6,
ZMYND11, ZNF100, ZNF106, ZNF12, ZNF121, ZNF134, ZNF146, ZNF148, ZNF17, ZNF184, ZNF202, ZNF205, ZNF207, ZNF219, ZNF24, ZNF257, ZNF260, ZNF267, ZNF274, ZNF324, ZNF331, ZNF335, ZNF354B, ZNF382, ZNF384,
ZNF385A, ZNF410, ZNF426, ZNF43, ZNF431, ZNF445, ZNF462, ZNF469, ZNF480, ZNF484, ZNF507, ZNF512B, ZNF516, ZNF518B, ZNF543, ZNF557, ZNF558, ZNF562, ZNF579, ZNF585B, ZNF592, ZNF598, ZNF609, ZNF618, ZNF623,
ZNF628, ZNF638, ZNF646, ZNF669, ZNF687, ZNF691, ZNF704, ZNF710, ZNF724, ZNF738, ZNF740, ZNF766, ZNF770, ZNF776, ZNF787, ZNF792, ZNF804A, ZNF85, ZNF865, ZNF875, ZNF891, ZNRF3, ZSCAN9, ZSWIM3, ZSWIM8,
ZXDC, ZYG11B, ZZZ3

Targets supported by HITS-CLIP, PAR-CLIP, TRAP, qCLASH, qPCR (1):
- MYC (MYC proto-oncogene, bHLH transcription factor)

Targets supported by HITS-CLIP, PAR-CLIP, qCLASH (1158):
AAK1, AASDHPPT, ABCA2, ABCC3, ABCD4, ABCF1, ABCF2, ABI1, ABL1, ABL2, ABR, ACADVL, ACBD3, ACER2, ACP1, ACTN1, ACTN4, ACVR1B, ADAM17, ADCY3, ADNP, ADO, ADRB2, AFDN, AGBL5,
AGFG1, AGO3, AGO4, AGPS, AHCYL2, AHSA1, AIFM1, AJUBA, AKR1B1, AKT3, ALG3, ALG8, ALMS1, ALOX5AP, AMD1, AMIGO2, AMOTL2, ANKRD13C, ANKRD40, ANKRD52, ANLN, ANO1, AP1M1, AP2A1, APEH,
API5, APPBP2, APPL1, ARF4, ARFGEF1, ARFGEF2, ARHGAP23, ARHGAP28, ARHGAP5, ARHGDIA, ARHGEF11, ARHGEF12, ARHGEF40, ARHGEF7, ARID2, ARID3A, ARID5B, ARIH1, ARL4C, ARL4D, ARL5B, ARL8A, ARPC3, ARPP19, ARRDC3,
ARRDC4, ASAP2, ASF1A, ASIC1, ATAD2B, ATF6B, ATG9A, ATIC, ATL2, ATL3, ATP13A2, ATP1A1, ATP1B1, ATP2A3, ATP5F1B, ATP5MC3, ATP6AP1, ATP6V0A2, ATP6V1F, ATPAF1, ATR, ATXN2L, AVL9, AXL, B2M,
B4GALT1, B4GALT5, BAZ2A, BCL2L1, BCL2L11, BCR, BDP1, BHLHE40, BICC1, BIRC6, BLTP2, BLTP3A, BMP5, BPNT2, BPTF, BRAF, BRCA2, BRPF1, BRWD3, BTF3, BZW1, C2CD3, C2orf68, C8orf58, C8orf76,
CACUL1, CAD, CALR, CAMSAP3, CAMTA1, CAPN2, CAPRIN1, CAPZB, CASC3, CASK, CASP4, CAV1, CBL, CBX6, CCDC25, CCDC71L, CCDC87, CCDC93, CCNA2, CCNB1, CCNF, CCNG1, CCNJ, CCNT1, CCT2,
CD44, CD46, CDC23, CDC25A, CDC25B, CDC27, CDC42BPA, CDC42BPG, CDC50B, CDCP1, CDIN1, CDIPT, CDK12, CDK16, CDK6, CDK8, CDV3, CEBPD, CELSR2, CEP97, CFL2, CHAC1, CHD1, CHD3, CHD4,
CHIC1, CHKA, CHPF, CHRAC1, CIAO1, CIC, CISH, CLASP2, CLCN7, CLDN1, CLIC4, CLTA, CLTC, CMAS, CMIP, CMTM4, CMTM6, CNN2, CNNM4, COL12A1, COL27A1, COL4A2, COLGALT1, COPA, COPE,
COPS3, COQ10B, COX10, COX8A, CPEB2, CPSF1, CPSF4, CPSF6, CPSF7, CREB3L2, CREBBP, CRIM1, CRNKL1, CRY2, CRYBG3, CSNK1D, CSTB, CTDSP2, CTSA, CXCL5, CYB5R1, CYBB, CYBRD1, CYP2R1, DAPK1,
DBF4, DCBLD2, DCP2, DCPS, DCTN5, DCUN1D1, DDI2, DDIT4, DDOST, DDX1, DDX17, DDX18, DDX19A, DDX3Y, DDX5, DDX52, DDX54, DELE1, DENND11, DENND1B, DERL1, DESI2, DGAT1, DGKH, DHCR24,
DHX15, DHX32, DHX38, DIAPH2, DIP2A, DIP2B, DIS3, DLAT, DLG1, DMD, DMXL1, DNAJA1, DNM1L, DNM2, DNPEP, DOCK4, DOLK, DOT1L, DPF2, DPH1, DPH3, DPP3, DPY19L4, DR1, DST,
DTL, DUSP1, DUSP5, DVL1, DYNC1H1, DYSF, E2F3, E2F4, E2F7, E2F8, ECPAS, EDEM1, EDEM3, EDIL3, EDN1, EEA1, EEF1AKMT4, EEIG1, EFCAB14, EFHD2, EFR3A, EGR1, EHMT1, EIF1AX, EIF2AK4,
EIF3A, EIF3J, EIF4B, EIF4E2, EIF4EBP2, EIF5, EIF5B, ELL2, EMC2, EMC4, EMD, EMSY, ENSG00000250644, ENSG00000262660, ENTPD7, ENTREP3, EP300, EPAS1, EPG5, EPHA2, EPRS1, EPS15, EREG, ERGIC3, ERH,
ERLIN2, ERP29, EVI5, EWSR1, EXOC4, EXOC6B, FADS2, FAM120A, FAM120B, FAM171A1, FAM199X, FBL, FBN1, FBRSL1, FBXO21, FBXO22, FBXO28, FBXO3, FBXO32, FEM1B, FERRY3, FHIP2A, FKBP9, FLII, FLNA,
FLNC, FMC1-LUC7L2, FN1, FNBP1L, FNIP1, FOSL1, FOXK1, FOXRED2, FREM2, FSTL1, FTL, FUCA1, FUS, FXN, FZD7, GABARAP, GABARAPL1, GALNT10, GALNT12, GAN, GCLM, GEMIN5, GET3, GFPT1, GIGYF1,
GINS2, GK5, GLO1, GLS, GLYR1, GMFB, GMPS, GNA11, GNAS, GNS, GOLGA7, GORASP2, GPATCH8, GPI, GPR39, GPX4, GRHL2, GRK2, GRSF1, GSK3A, GSK3B, GSPT1, GSR, GTF2A1, GTF2B,
GTF2I, GTF3C4, GTPBP10, H1-10, H2AZ2, H2BC8, H3C11, HBEGF, HDAC3, HEATR3, HEATR5B, HIC1, HIF1A, HIF1AN, HIP1, HIRA, HM13, HMGXB3, HMMR, HNRNPA0, HNRNPA1, HNRNPA2B1, HNRNPUL2, HOXA1, HS2ST1,
HSP90AA1, HSPA4, HSPG2, HSPH1, HTT, ICE1, ICE2, ICMT, IDE, IER3IP1, IGBP1, IGF2R, IKZF3, IL17RA, ILRUN, IMMT, IMP4, INPPL1, INTS2, INTS3, INTS4, INTS6, INTS6L, INTS9, IPO7,
IPO8, IQCJ-SCHIP1, IQGAP1, IQSEC1, IRAK1, IREB2, IRGQ, IRS1, IRS2, ISCU, ISG20L2, ITGB3, ITGB4, ITGB5, ITPR3, ITPRID2, JARID2, JMY, JUNB, JUND, KAT2A, KAT5, KAT7, KCMF1, KCTD5,
KDELR1, KDM2A, KDM3A, KDM3B, KDM5B, KDM5C, KDM6A, KHNYN, KHSRP, KIAA0586, KIAA0930, KIF20A, KIF5B, KIFBP, KIRREL1, KLC2, KLF10, KLF6, KLHDC10, KMT2A, KMT2B, KMT2C, KMT2D, KPNA3, KPNA4,
KPNA5, KPNA6, KPNB1, KRT80, LAMP2, LARP4, LEPROT, LIPH, LMBR1, LMNB1, LMTK2, LNPEP, LOC128125822, LPCAT3, LPGAT1, LRBA, LRCH4, LRP1, LRP11, LRP6, LRPPRC, LRRC1, LRRC57, LRRC59, LRWD1,
LSM8, LTAP1, LUC7L, MACF1, MAGI1, MAN1A2, MAN2A1, MAP1S, MAP3K1, MAP3K7, MAP4K2, MAP4K3, MAP4K5, MAP9, MAPK1, MAPKAPK2, MAPKAPK5, MARCHF6, MARS1, MAST2, MAT2A, MBD2, MCM2, MCM3AP, MDN1,
MED13, MED14, MED25, METTL14, MEX3A, MFAP1, MFHAS1, MFN1, MFSD8, MGRN1, MIA3, MICAL2, MICALL1, MIDN, MINDY2, MINK1, MKNK2, MLXIP, MMD, MNT, MOB1A, MORC4, MOV10, MPZL3, MRC2,
MRGBP, MRM1, MRPS2, MRPS31, MRPS35, MRPS7, MRPS9, MSI2, MT-ATP8, MT-CO2, MT-CO3, MT-CYB, MT-ND1, MT-ND2, MT-ND3, MT-ND4, MT-ND4L, MTCH2, MTCL1, MTCL2, MTDH, MTHFD1, MTMR14, MTMR6, MYBL1,
MYCBP, MYCBP2, MYO5A, MYOF, MYPOP, MZT2B, NAA10, NAGA, NARS1, NARS2, NAV2, NBEAL1, NBEAL2, NCAPD2, NCAPH, NCKAP1, NDFIP2, NDUFS1, NEDD8, NET1, NEURL4, NF1, NFAT5, NFATC3, NFE2L1,
NFIC, NFKB2, NHERF1, NHLRC2, NHSL3, NIBAN1, NIBAN2, NLRX1, NOC3L, NOP10, NPC2, NPHP3, NR1D2, NRAS, NRDC, NSMCE3, NT5C3B, NUAK2, NUCKS1, NUFIP2, NUMBL, NUP133, NUP153, NUP188, NUP205,
NUP210, NUP214, OGT, ONECUT2, OPA3, OSBP, OSBPL11, OTUD6B, OXA1L, P3H1, PABPC1, PABPC4, PACS1, PAF1, PAICS, PALM2AKAP2, PANK2, PANK3, PAPOLA, PAPOLG, PAPPA, PAPSS1, PAQR3, PARD3, PARP14,
PATL1, PBX2, PCDH7, PCF11, PCMTD1, PCNX1, PCNX2, PCNX3, PDAP1, PDCD11, PDCD6IP, PDHB, PDLIM5, PDS5A, PDZD8, PEX11B, PFKFB3, PGAP6, PGS1, PHAF1, PHB2, PHF3, PHIP, PHKG2, PIAS1,
PICALM, PIGU, PIK3C3, PIP5K1A, PITPNM3, PLA2G15, PLAU, PLCD3, PLCG2, PLEC, PLEKHA3, PLK2, PLPP5, PLXNB3, PLXND1, PM20D2, PMPCA, PNN, PNPO, POFUT1, POLE, POLE2, POLR1B, POLR1G, POLR2D,
POLR3A, POMT2, POU2F1, PPAT, PPM1G, PPP1R12A, PPP1R12B, PPP1R2, PPP1R37, PPP2R1B, PPP2R2A, PPP2R5C, PPP3CA, PPP3CC, PPP4C, PPP4R3A, PPP4R3B, PPRC1, PPTC7, PRAF2, PRDM4, PRDX5, PRDX6, PREB, PRELID3B,
PREX2, PRKACB, PRKAR2A, PRKAR2B, PRKDC, PRMT5, PRMT9, PROSER1, PRPS1, PRRC2A, PRTG, PSAP, PSMA2, PSMB2, PSMD11, PSMD2, PTAR1, PTBP1, PTBP3, PTCH1, PTPN1, PTPN11, PTPN12, PTPN23, PTPRJ,
PURA, PUS7L, PWWP2A, PXN, PYGO2, QARS1, QKI, QSER1, RAB10, RAB11FIP2, RAB1B, RAB35, RAB40C, RAB8B, RAC1, RAD23B, RALGAPA2, RANBP2, RAPGEF6, RARS1, RASA1, RASAL2, RBCK1, RBFOX2, RBL1,
RBM14, RBMS1, RBMS2, RBPMS, RCC2, RCHY1, RCOR1, RDH10, REL, REPIN1, REV3L, RGL2, RGP1, RHOBTB3, RHOT1, RIC1, RICTOR, RIOK3, RLF, RMP24, RMP64, RNF11, RNF139, RNF20, RNF213,
RNF217, RNFT1, RPL14, RPL31, RPL8, RPLP0, RPLP1, RPN2, RPRD2, RPS6, RPS6KB2, RRAS2, RRM1, RSBN1, RSBN1L, RTCA, RTKN, RTN3, RUFY3, RUSC1, RYBP, SACK1D, SAP18, SBDS, SCAMP3,
SCD, SCYL3, SDE2, SDHC, SEC23IP, SEC24A, SEC24C, SEC61A1, SECISBP2, SECISBP2L, SEH1L, SEL1L, SEL1L3, SELENOT, SEMA4C, SEMA4F, SEMA7A, SENP2, SERBP1, SERINC1, SERINC3, SESN1, SETD1B, SETD2, SETDB1,
SETX, SF1, SF3A3, SF3B1, SF3B3, SFSWAP, SGPP2, SHKBP1, SHMT2, SHROOM3, SIK1, SKIL, SKP2, SLAIN2, SLC10A7, SLC16A13, SLC16A3, SLC19A2, SLC20A1, SLC22A23, SLC25A13, SLC25A24, SLC25A3, SLC30A7, SLC35A4,
SLC35B1, SLC35B2, SLC35D2, SLC35F5, SLC38A2, SLC41A1, SLC44A1, SLC44A2, SLC46A1, SLC4A7, SLC61A1, SLC6A6, SLC75A1, SLC7A11, SLC7A5, SLF2, SMAD3, SMAD6, SMAD7, SMARCAD1, SMARCC2, SMC3, SMCHD1, SMCR8, SMG1,
SMG5, SMG6, SMPD4, SMU1, SNAI1, SNRPC, SNTB2, SNU13, SNW1, SNX1, SNX2, SNX3, SNX30, SOWAHC, SP1, SPINT1, SPIRE1, SPNS1, SPRED2, SPTLC2, SPTSSA, SRCAP, SREK1, SRGAP1, SRP68,
SRPK1, SRPRA, SRSF1, SSBP3, SSH1, SSH2, STAM2, STIMATE, STIP1, STRN, STX12, STYX, SUGT1, SWSAP1, SYNJ2, SYPL1, TAF10, TASOR, TBC1D2B, TBC1D4, TCF12, TCTN3, TENT4A, TET3, TGFBR1,
TGFBR2, TGM2, TGOLN2, THAP12, THBS1, THOC2, TIMP2, TIPARP, TJP1, TM7SF3, TM9SF2, TM9SF3, TM9SF4, TMC6, TMCO6, TMED5, TMEM115, TMEM120A, TMEM135, TMEM161A, TMEM165, TMEM167A, TMEM181, TMEM209, TMEM214,
TMEM245, TMEM38A, TMEM41A, TMEM41B, TMF1, TMX2, TNFRSF10B, TNFRSF21, TNFSF10, TNFSF9, TNIK, TNKS2, TNPO2, TNS3, TOMM70, TOP2A, TOX4, TPD52L2, TPM3, TPM4, TPP1, TPR, TRAM1, TRAM2, TRAPPC1,
TRIB1, TRIM11, TRIM23, TRIM33, TRIM44, TRIOBP, TRIP13, TRMT1L, TRPC4AP, TSC2, TSC22D2, TSPAN17, TSPYL2, TTC9C, TTYH3, TUBA1A, TUBGCP3, TUBGCP4, TXLNG, TXNIP, TXNRD1, TYRO3, UBAC2, UBE2K, UBE2Q1,
UBE2Z, UBE3C, UBL3, UBN2, UBP1, UBR4, UBTD2, UBXN2B, UCK2, UFL1, UGCG, UHMK1, UNK, UQCRC1, USO1, USP10, USP11, USP14, USP28, USP3, USP31, USP46, USP47, USP5, USPL1
